Kinase: MAP2K1 (mitogen-activated protein kinase kinase 1)
Species: Homo sapiens
Database: KEA3, STRING.bind library
Content: physical partners from STRING

Interacting proteins (149):
- A1BG-AS1 (A1BG antisense RNA 1)
- AGGF1 (angiogenic factor with G-patch and FHA domains 1)
- AGK (acylglycerol kinase)
- AGT (angiotensinogen)
- AGTRAP (angiotensin II receptor associated protein)
- AKAP9 (A-kinase anchoring protein 9)
- AKT1 (AKT serine/threonine kinase 1)
- AP3B1 (adaptor related protein complex 3 subunit beta 1)
- APBB1IP (amyloid beta precursor protein binding family B member 1 interacting protein)
- ARAF (A-Raf proto-oncogene, serine/threonine kinase)
- ARR3 (arrestin 3)
- ARRB1 (arrestin beta 1)
- ARRB2 (arrestin beta 2)
- ATG7 (autophagy related 7)
- BCL2L11 (BCL2 like 11)
- BLK (BLK proto-oncogene, Src family tyrosine kinase)
- BMX (BMX non-receptor tyrosine kinase)
- BRAF (B-Raf proto-oncogene, serine/threonine kinase)
- BTK (Bruton tyrosine kinase)
- CCL11 (C-C motif chemokine ligand 11)
- CCL4 (C-C motif chemokine ligand 4)
- CLCN6 (Cl-/H+ antiporter 6)
- CNKSR1 (connector enhancer of kinase suppressor of Ras 1)
- CNKSR2 (connector enhancer of kinase suppressor of Ras 2)
- CPLANE2 (ciliogenesis and planar polarity effector complex subunit 2)
- CSK (C-terminal Src kinase)
- CXCL12 (C-X-C motif chemokine ligand 12)
- DIRAS1 (DIRAS family GTPase 1)
- DIRAS2 (DIRAS family GTPase 2)
- DIRAS3 (DIRAS family GTPase 3)
- EDN1 (endothelin 1)
- ERAS (ES cell expressed Ras)
- ESRP1 (epithelial splicing regulatory protein 1)
- F2 (coagulation factor II, thrombin)
- FAM114A2 (family with sequence similarity 114 member A2)
- FAM131B (family with sequence similarity 131 member B)
- FGA (fibrinogen alpha chain)
- FGB (fibrinogen beta chain)
- FGG (fibrinogen gamma chain)
- FGR (FGR proto-oncogene, Src family tyrosine kinase)
- FLOT1 (flotillin 1)
- FN1 (fibronectin 1)
- FRK (fyn related Src family tyrosine kinase)
- FXR1 (FMR1 autosomal homolog 1)
- FYN (FYN proto-oncogene, Src family tyrosine kinase)
- GEM (GTP binding protein overexpressed in skeletal muscle)
- GIT1 (GIT ArfGAP 1)
- GRB14 (growth factor receptor bound protein 14)
- HCK (HCK proto-oncogene, Src family tyrosine kinase)
- HRAS (HRas proto-oncogene, GTPase)
- HSPA1A (heat shock protein family A (Hsp70) member 1A)
- HSPA8 (heat shock protein family A (Hsp70) member 8)
- IL17RD (interleukin 17 receptor D)
- IQGAP1 (IQ motif containing GTPase activating protein 1)
- ITGA2B (integrin subunit alpha 2b)
- ITGB3 (integrin subunit beta 3)
- ITK (IL2 inducible T cell kinase)
- JAK1 (Janus kinase 1)
- JAK2 (Janus kinase 2)
- JAK3 (Janus kinase 3)
- KDM7A (lysine demethylase 7A)
- KIAA1549 (KIAA1549)
- KRAS (KRas proto-oncogene, GTPase)
- KSR1 (kinase suppressor of ras 1)
- KSR2 (kinase suppressor of ras 2)
- LAMTOR2 (late endosomal/lysosomal adaptor, MAPK and MTOR activator 2)
- LAMTOR3 (late endosomal/lysosomal adaptor, MAPK and MTOR activator 3)
- LCK (LCK proto-oncogene, Src family tyrosine kinase)
- LMNA (lamin A/C)
- LYN (LYN proto-oncogene, Src family tyrosine kinase)
- MAP2K2 (mitogen-activated protein kinase kinase 2)
- MAP3K1 (mitogen-activated protein kinase kinase kinase 1)
- MAP3K4 (mitogen-activated protein kinase kinase kinase 4)
- MAPK1 (mitogen-activated protein kinase 1)
- MAPK11 (mitogen-activated protein kinase 11)
- MAPK12 (mitogen-activated protein kinase 12)
- MAPK13 (mitogen-activated protein kinase 13)
- MAPK14 (mitogen-activated protein kinase 14)
- MAPK15 (mitogen-activated protein kinase 15)
- MAPK3 (mitogen-activated protein kinase 3)
- MAPK4 (mitogen-activated protein kinase 4)
- MAPK6 (mitogen-activated protein kinase 6)
- MAPK7 (mitogen-activated protein kinase 7)
- MARK1 (microtubule affinity regulating kinase 1)
- MARK2 (microtubule affinity regulating kinase 2)
- MARK3 (microtubule affinity regulating kinase 3)
- MATK (megakaryocyte-associated tyrosine kinase)
- MPRIP (myosin phosphatase Rho interacting protein)
- MRAS (muscle RAS oncogene homolog)
- NCOR2 (nuclear receptor corepressor 2)
- NRAS (NRAS proto-oncogene, GTPase)
- PAPSS1 (3'-phosphoadenosine 5'-phosphosulfate synthase 1)
- PPP2CA (protein phosphatase 2 catalytic subunit alpha)
- PPP2CB (protein phosphatase 2 catalytic subunit beta)
- PTK6 (protein tyrosine kinase 6)
- QKI (QKI, KH domain containing RNA binding)
- RAB12 (RAB12, member RAS oncogene family)
- RAF1 (Raf-1 proto-oncogene, serine/threonine kinase)
- RALA (RAS like proto-oncogene A)
- RALB (RAS like proto-oncogene B)
- RAP1A (RAP1A, member of RAS oncogene family)
- RAP1B (RAP1B, member of RAS oncogene family)
- RAP2A (RAP2A, member of RAS oncogene family)
- RAP2B (RAP2B, member of RAS oncogene family)
- RAP2C (RAP2C, member of RAS oncogene family)
- RASD1 (ras related dexamethasone induced 1)
- RASD2 (RASD family member 2)
- RASL10A (RAS like family 10 member A)
- RASL10B (RAS like family 10 member B)
- RASL11A (RAS like family 11 member A)
- RASL11B (RAS like family 11 member B)
- RASL12 (RAS like family 12)
- REM1 (RRAD and GEM like GTPase 1)
- REM2 (RRAD and GEM like GTPase 2)
- RERG (RAS like estrogen regulated growth inhibitor)
- RERGL (RERG like)
- RHEB (Ras homolog, mTORC1 binding)
- RHEBL1 (RHEB like 1)
- RIBC2 (RIB43A domain with coiled-coils 2)
- RIT1 (Ras like without CAAX 1)
- RIT2 (Ras like without CAAX 2)
- RRAD (RRAD, Ras related glycolysis inhibitor and calcium channel regulator)
- RRAS (RAS related)
- RRAS2 (RAS related 2)
- SFN (stratifin)
- SIRT2 (sirtuin 2)
- SND1 (staphylococcal nuclease and tudor domain containing 1)
- SRC (SRC proto-oncogene, non-receptor tyrosine kinase)
- SRMS (src-related kinase lacking C-terminal regulatory tyrosine and N-terminal myristylation sites)
- TEC (tec protein tyrosine kinase)
- TENT4A (terminal nucleotidyltransferase 4A)
- TLN1 (talin 1)
- TRAK1 (trafficking kinesin protein 1)
- TRIB1 (tribbles pseudokinase 1)
- TRIM24 (tripartite motif containing 24)
- TXK (TXK tyrosine kinase)
- TYK2 (tyrosine kinase 2)
- UBE2I (ubiquitin conjugating enzyme E2 I)
- VCL (vinculin)
- VWF (von Willebrand factor)
- WDR83 (WD repeat domain 83)
- YES1 (YES proto-oncogene 1, Src family tyrosine kinase)
- YWHAB (tyrosine 3-monooxygenase/tryptophan 5-monooxygenase activation protein beta)
- YWHAE (tyrosine 3-monooxygenase/tryptophan 5-monooxygenase activation protein epsilon)
- YWHAG (tyrosine 3-monooxygenase/tryptophan 5-monooxygenase activation protein gamma)
- YWHAH (tyrosine 3-monooxygenase/tryptophan 5-monooxygenase activation protein eta)
- YWHAQ (tyrosine 3-monooxygenase/tryptophan 5-monooxygenase activation protein theta)
- YWHAZ (tyrosine 3-monooxygenase/tryptophan 5-monooxygenase activation protein zeta)
- ZC3HAV1 (zinc finger CCCH-type containing, antiviral 1)
